Organism: Homo sapiens
Source: Enrichr library Orphanet Augmented 2021
Set type: genes associated with a disease
Resource: http://www.orphadata.org/

Genes (102):
- ACTL6B (actin like 6B)
- ADCY8 (adenylate cyclase 8)
- ADCYAP1R1 (ADCYAP receptor type I)
- ADGRA1 (adhesion G protein-coupled receptor A1)
- AMER2 (APC membrane recruitment protein 2)
- ASIC2 (acid sensing ion channel subunit 2)
- ASTN1 (astrotactin 1)
- ATP1B2 (ATPase Na+/K+ transporting subunit beta 2)
- ATP2B3 (ATPase plasma membrane Ca2+ transporting 3)
- BSN (bassoon presynaptic cytomatrix protein)
- C11orf87 (chromosome 11 open reading frame 87)
- CA10 (carbonic anhydrase 10 (inactive))
- CACNA1B (calcium voltage-gated channel subunit alpha1 B)
- CACNG7 (calcium voltage-gated channel auxiliary subunit gamma 7)
- CADM2 (cell adhesion molecule 2)
- CADM3 (cell adhesion molecule 3)
- CALY (calcyon neuron specific vesicular protein)
- CAMK2A (calcium/calmodulin dependent protein kinase II alpha)
- CDH22 (cadherin 22)
- CELF3 (CUGBP Elav-like family member 3)
- CELF4 (CUGBP Elav-like family member 4)
- CELF5 (CUGBP Elav-like family member 5)
- CLVS2 (clavesin 2)
- CNTN2 (contactin 2)
- CRHR1 (corticotropin releasing hormone receptor 1)
- CTNNA2 (catenin alpha 2)
- CTNND2 (catenin delta 2)
- DLGAP1 (DLG associated protein 1)
- DNM1 (dynamin 1)
- ELAVL3 (ELAV like RNA binding protein 3)
- FAIM2 (Fas apoptotic inhibitory molecule 2)
- GABRA1 (gamma-aminobutyric acid type A receptor subunit alpha1)
- GABRG2 (gamma-aminobutyric acid type A receptor subunit gamma2)
- GAD2 (glutamate decarboxylase 2)
- GAP43 (growth associated protein 43)
- GRIA1 (glutamate ionotropic receptor AMPA type subunit 1)
- GRIA2 (glutamate ionotropic receptor AMPA type subunit 2)
- GRIA4 (glutamate ionotropic receptor AMPA type subunit 4)
- GRIN2A (glutamate ionotropic receptor NMDA type subunit 2A)
- GRM3 (glutamate metabotropic receptor 3)
- GRM5 (glutamate metabotropic receptor 5)
- HPCA (hippocalcin)
- HRH3 (histamine receptor H3)
- HTR5A (5-hydroxytryptamine receptor 5A)
- IGSF21 (immunoglobin superfamily member 21)
- JPH4 (junctophilin 4)
- KCNA1 (potassium voltage-gated channel subfamily A member 1)
- KCNC1 (potassium voltage-gated channel subfamily C member 1)
- KCNJ9 (potassium inwardly rectifying channel subfamily J member 9)
- KCNQ2 (potassium voltage-gated channel subfamily Q member 2)
- KIF5A (kinesin family member 5A)
- LRRC4C (leucine rich repeat containing 4C)
- LRRTM1 (leucine rich repeat transmembrane neuronal 1)
- LRRTM3 (leucine rich repeat transmembrane neuronal 3)
- LY6H (lymphocyte antigen 6 family member H)
- MMD2 (monocyte to macrophage differentiation associated 2)
- NCAN (neurocan)
- NRXN1 (neurexin 1)
- NRXN2 (neurexin 2)
- NSG2 (neuronal vesicle trafficking associated 2)
- NXPH1 (neurexophilin 1)
- OLFM3 (olfactomedin 3)
- OPCML (opioid binding protein/cell adhesion molecule like)
- PABPC1L2B (poly(A) binding protein cytoplasmic 1 like 2B)
- PAK5 (p21 (RAC1) activated kinase 5)
- PIANP (PILR alpha associated neural protein)
- PLP1 (proteolipid protein 1)
- PPFIA2 (PPFI scaffold protein A2)
- PRRT2 (proline rich transmembrane protein 2)
- PSD2 (pleckstrin and Sec7 domain containing 2)
- PTPN5 (protein tyrosine phosphatase non-receptor type 5)
- RBFOX1 (RNA binding fox-1 homolog 1)
- RIT2 (Ras like without CAAX 2)
- SCRT1 (scratch family transcriptional repressor 1)
- SHISA6 (shisa family member 6)
- SLC17A7 (solute carrier family 17 member 7)
- SLC1A2 (solute carrier family 1 member 2)
- SLC32A1 (solute carrier family 32 member 1)
- SLC8A2 (solute carrier family 8 member A2)
- SLITRK1 (SLIT and NTRK like family member 1)
- SNAP25 (synaptosome associated protein 25)
- SNAP91 (synaptosome associated protein 91)
- SNCB (synuclein beta)
- ST8SIA3 (ST8 alpha-N-acetyl-neuraminide alpha-2,8-sialyltransferase 3)
- STMN2 (stathmin 2)
- STMN4 (stathmin 4)
- STX1B (syntaxin 1B)
- SYN1 (synapsin I)
- SYNPR (synaptoporin)
- SYP (synaptophysin)
- SYT4 (synaptotagmin 4)
- TAGLN3 (transgelin 3)
- TCEAL2 (transcription elongation factor A like 2)
- TCEAL5 (transcription elongation factor A like 5)
- TCEAL6 (transcription elongation factor A like 6)
- TMEM130 (transmembrane protein 130)
- TMEM151B (transmembrane protein 151B)
- TMEM179 (transmembrane protein 179)
- TMEM59L (transmembrane protein 59 like)
- TTBK1 (tau tubulin kinase 1)
- VSTM2B (V-set and transmembrane domain containing 2B)
- ZDHHC22 (zDHHC palmitoyltransferase 22)

Gene set: Paroxysmal kinesigenic dyskinesia ORPHA:98809
